Organism: Staphylococcus aureus USA300
Source: iModulonDB, dataset staph_precise165
Method: independent component analysis of an RNA expression compendium
Expression variance explained: 0.44%

Member genes:
- USA300HOU_RS14945: IS6 family transposase
- USA300HOU_RS00400: hypothetical protein
- USA300HOU_RS01430: transposase
- USA300HOU_RS15055: hypothetical protein
- mnhc2 (USA300HOU_RS03390): cation:proton antiporter [Inorganic ion transport and metabolism]
- shetA (USA300HOU_RS05880): permease [Inorganic ion transport and metabolism]
- USA300HOU_RS07640: hypothetical protein
- USA300HOU_RS07905: DUF1270 domain-containing protein
- USA300HOU_RS08825: hypothetical protein
- USA300HOU_RS09150: hypothetical protein
- putA (USA300HOU_RS09380): proline dehydrogenase [Amino acid transport and metabolism]
- USA300HOU_RS09595: hypothetical protein
- USA300HOU_RS15795
- USA300HOU_RS11285: hypothetical protein
- USA300HOU_RS13020: hypothetical protein
- USA300HOU_RS15935
- USA300HOU_RS14760: MarR family transcriptional regulator [Transcription]
- USA300HOU_RS14790: IS6-like element IS257 family transposase [Replication, recombination and repair]
- USA300HOU_RS15655: hypothetical protein
- graR (USA300HOU_RS14850): response regulator transcription factor [Signal transduction mechanisms]

iModulon: Uncharacterized-1 iModulon
Function: Uncharacterized
Category: uncharacterized
